# Neuroendocrine cell, Epithelium

Organism: Homo sapiens
Source: CellMarker 2.0
Tissue: Epithelium
Condition: normal

Marker genes (2):
- ASCL1 (achaete-scute family bHLH transcription factor 1): experiment (PMID 32427931)
- PNECs: experiment (PMID 32427931)

Cell Ontology: CL:0000165
Papers: Dissecting the cellular specificity of smoking effects and reconstructing lineages in the human airway epithelium. Nature communications 2020 (PMID 32427931)
